GCOM1
Homo sapiens, miEAA, NPInter mature

microRNAs (147):
hsa-miR-100-3p hsa-miR-103a-2-5p hsa-miR-1184 hsa-miR-1231 hsa-miR-1236-3p hsa-miR-1238-3p hsa-miR-1246 hsa-miR-125a-3p hsa-miR-125b-1-3p hsa-miR-125b-2-3p hsa-miR-126-3p hsa-miR-127-3p hsa-miR-129-2-3p hsa-miR-1298-5p hsa-miR-1301-3p hsa-miR-1304-5p hsa-miR-130a-3p hsa-miR-136-3p hsa-miR-141-3p hsa-miR-144-3p hsa-miR-145-3p hsa-miR-151a-3p hsa-miR-1539 hsa-miR-154-3p hsa-miR-200b-3p
hsa-miR-200c-3p hsa-miR-205-3p hsa-miR-21-3p hsa-miR-2115-3p hsa-miR-219a-1-3p hsa-miR-22-3p hsa-miR-224-3p hsa-miR-2355-5p hsa-miR-23a-3p hsa-miR-23b-3p hsa-miR-26a-1-3p hsa-miR-26a-2-3p hsa-miR-26b-3p hsa-miR-29a-3p hsa-miR-302a-3p hsa-miR-302b-3p hsa-miR-302c-3p hsa-miR-302d-3p hsa-miR-3065-3p hsa-miR-3074-3p hsa-miR-30a-3p hsa-miR-30b-3p hsa-miR-30c-1-3p hsa-miR-30d-3p hsa-miR-30e-3p
hsa-miR-3122 hsa-miR-3128 hsa-miR-3140-3p hsa-miR-3154 hsa-miR-3171 hsa-miR-3180-3p hsa-miR-3185 hsa-miR-331-3p hsa-miR-33a-3p hsa-miR-369-3p hsa-miR-370-3p hsa-miR-372-3p hsa-miR-373-3p hsa-miR-374a-3p hsa-miR-374b-3p hsa-miR-376c-3p hsa-miR-378a-3p hsa-miR-378b hsa-miR-378c hsa-miR-384 hsa-miR-409-3p hsa-miR-411-3p hsa-miR-422a hsa-miR-423-3p hsa-miR-4251
hsa-miR-4254 hsa-miR-4261 hsa-miR-4269 hsa-miR-4279 hsa-miR-4287 hsa-miR-429 hsa-miR-4290 hsa-miR-4298 hsa-miR-4302 hsa-miR-4310 hsa-miR-4311 hsa-miR-4317 hsa-miR-4319 hsa-miR-4324 hsa-miR-4329 hsa-miR-452-3p hsa-miR-486-3p hsa-miR-490-3p hsa-miR-493-3p hsa-miR-494-3p hsa-miR-495-3p hsa-miR-500a-3p hsa-miR-501-3p hsa-miR-502-3p hsa-miR-508-3p
hsa-miR-511-5p hsa-miR-516b-3p hsa-miR-520a-3p hsa-miR-520d-3p hsa-miR-520e-3p hsa-miR-520g-3p hsa-miR-520h hsa-miR-525-3p hsa-miR-532-3p hsa-miR-542-3p hsa-miR-544b hsa-miR-545-3p hsa-miR-548a-5p hsa-miR-548b-3p hsa-miR-548c-3p hsa-miR-548d-3p hsa-miR-548h-5p hsa-miR-548i hsa-miR-548j-5p hsa-miR-548k hsa-miR-548l hsa-miR-548n hsa-miR-548w hsa-miR-548x-3p hsa-miR-559
hsa-miR-572 hsa-miR-584-5p hsa-miR-587 hsa-miR-589-3p hsa-miR-590-3p hsa-miR-624-3p hsa-miR-628-3p hsa-miR-640 hsa-miR-644a hsa-miR-659-3p hsa-miR-664a-3p hsa-miR-7-1-3p hsa-miR-7-2-3p hsa-miR-758-3p hsa-miR-767-3p hsa-miR-769-3p hsa-miR-873-5p hsa-miR-889-3p hsa-miR-892b hsa-miR-93-3p hsa-miR-936 hsa-miR-942-5p
